# vegetative to reproductive phase transition of meristem (GO:0010228)

Organism: Arabidopsis thaliana
Source: miEAA, GO Annotations indirect mature

microRNAs (3):
ath-miR156a-5p, ath-miR156f-5p, ath-miR157a-5p
